# developmental and epileptic encephalopathy 11

Organism: Saccharomyces cerevisiae S288C
Source: Alliance of Genome Resources disease annotations
Evidence codes: IEA electronic annotation

A developmental and epileptic encephalopathy characterized by infantile onset of refractory seizures, delayed neurologic development, and persistent neurologic abnormalities that has material basis in heterozygous mutation in the SCN2A gene on chromosome 2q24.

Associated genes (1):
- CCH1 (calcium channel protein CCH1): implicated via orthology, IEA based on SCN2A (Hsa)

Identifier: DOID:0080421
Synonyms: DEE11; early infantile epileptic encephalopathy 11; EIEE11; SCN2A-RELATED GENERALIZED EPILEPSY WITH FEBRILE SEIZURES PLUS
Parent terms: is a early infantile epileptic encephalopathy; is a autosomal dominant disease; is a developmental and epileptic encephalopathy
